Organism: Rattus norvegicus
Source: Gene Ontology annotations
Aspect: biological process
Evidence codes: IBA biological aspect of ancestor; IC inferred by curator; IDA direct assay; IEA electronic annotation; IMP mutant phenotype; ISO sequence orthology; ISS sequence or structural similarity; NAS non-traceable author statement; TAS traceable author statement

Genes annotated directly (43):
- Gna15 (G protein subunit alpha 15): acts upstream of or within, ISO | involved in, IMP PMID:9685675
- Plcd1 (phospholipase C, delta 1): involved in, IMP PMID:16709602; ISO
- Cck (cholecystokinin): involved in, IDA PMID:12496267
- Crhr1 (corticotropin releasing hormone receptor 1): involved in, IDA PMID:15932935; IEA
- Adra1a (adrenoceptor alpha 1A): acts upstream of or within, ISO | involved in, IBA; ISO
- Oprk1 (opioid receptor, kappa 1): involved in, IDA PMID:9572309
- Grm1 (glutamate metabotropic receptor 1): involved in, TAS PMID:12514208; ISO
- Oxtr (oxytocin receptor): involved in, IMP PMID:10497238; ISS; ISO
- Grm5 (glutamate metabotropic receptor 5): involved in, TAS PMID:15758184
- Gpr139 (G protein-coupled receptor 139): acts upstream of or within, ISO | involved in, IBA; IEA
- P2ry12 (purinergic receptor P2Y12): involved in, IMP (part of cellular response to purine-containing compound; occurs in microglial cell; part of cerebral cortex radial glia-guided migration; part of positive regulation of phosphatidylinositol 3-kinase/protein kinase B signal transduction) PMID:18183622; IMP (causally upstream of positive regulation of microglial cell migration) PMID:20091784
- F2r (coagulation factor II (thrombin) receptor): involved in, IMP PMID:12644441; IMP PMID:15145074; IBA; ISO
- Adora2a (adenosine A2a receptor): involved in, IDA PMID:12590138
- Agtr1a (angiotensin II receptor, type 1a): involved in, IDA PMID:11906170; ISO
- Ednra (endothelin receptor type A): involved in, IMP PMID:12628492
- Lhcgr (luteinizing hormone/choriogonadotropin receptor): involved in, IDA PMID:3026357; IBA; IEA; ISO
- Ptger3 (prostaglandin E receptor 3): acts upstream of or within, ISO | involved in, IBA
- Esr1 (estrogen receptor 1): involved in, IDA PMID:15705806
- Fpr1 (formyl peptide receptor 1): acts upstream of or within, ISO | involved in, IBA
- Plcb2 (phospholipase C, beta 2): involved in, IDA PMID:9860142; IEA; ISO
- Hcrt (hypocretin neuropeptide precursor): involved in, IMP PMID:16247802
- Ghsr (growth hormone secretagogue receptor): involved in, IDA PMID:25605885
- Kiss1 (KiSS-1 metastasis-suppressor): involved in, IDA PMID:11457843; IDA PMID:16222076; ISO
- Edn2 (endothelin 2): involved in, IMP PMID:1533364
- Npr3 (natriuretic peptide receptor 3): involved in, IMP PMID:15044621
- Myh9 (myosin, heavy chain 9): involved in, IMP PMID:20068007
- Dgkg (diacylglycerol kinase, gamma): involved in, TAS PMID:7809169; IEA
- Pth1r (parathyroid hormone 1 receptor): acts upstream of or within, ISO | involved in, IC PMID:19608645; IDA PMID:9054374; IEA
- Casr (calcium-sensing receptor): involved in, IDA PMID:22192592; IEA; ISO
- Oprm1 (opioid receptor, mu 1): involved in, IDA PMID:9572309
- P2ry1 (purinergic receptor P2Y1): involved in, TAS PMID:20847060; IEA; ISS; IBA; 1 more
- Oprd1 (opioid receptor, delta 1): involved in, IDA PMID:9572309
- S1pr1 (sphingosine-1-phosphate receptor 1): involved in, IMP PMID:9765227
- Gng13 (G protein subunit gamma 13): acts upstream of or within, ISO | involved in, IEA
- Fpr2 (formyl peptide receptor 2): acts upstream of or within, ISO | involved in, IBA
- Ednrb (endothelin receptor type B): involved in, IMP PMID:15245872
- Il2 (interleukin 2): involved in, IMP PMID:7859920
- Tgm2 (transglutaminase 2): acts upstream of or within, IDA PMID:7911253 | involved in, IBA; ISO
- Itpr1 (inositol 1,4,5-trisphosphate receptor, type 1): involved in, IDA PMID:16223735; IBA; ISO
- Plcb3 (phospholipase C beta 3): involved in, NAS PMID:8454637; ISS; ISO
- Rack1 (receptor for activated C kinase 1): involved in, TAS PMID:8302854
- Crhr2 (corticotropin releasing hormone receptor 2): involved in, IMP PMID:19439178; IEA
- Gnaq (G protein subunit alpha q): involved in, IMP PMID:9677408; IEA; ISO

Genes annotated directly: involved in, IBA (13):
- Adra1d (adrenoceptor alpha 1D)
- C3ar1 (complement C3a receptor 1)
- C5ar1 (complement C5a receptor 1)
- C5ar2 (complement C5a receptor 2)
- Cmklr1 (chemerin chemokine-like receptor 1)
- Fpr2l1 (formyl peptide receptor 2 like 1)
- Fpr2l3 (formyl peptide receptor 2 like 3)
- Itpr2 (inositol 1,4,5-trisphosphate receptor, type 2)
- Itpr3 (inositol 1,4,5-trisphosphate receptor, type 3)
- Prkd1 (protein kinase D1)
- Prkd2 (protein kinase D2)
- Prkd3 (protein kinase D3)
- Trhr (thyrotropin releasing hormone receptor)

Genes annotated directly: involved in, ISS; IEA; ISO (5):
- Ffar4 (free fatty acid receptor 4)
- Gpr157 (G protein-coupled receptor 157)
- Grpr (gastrin releasing peptide receptor)
- Nps (neuropeptide S)
- Oxgr1 (oxoglutarate receptor 1)

Genes annotated directly: involved in, IEA; ISO (16):
Ano1, Dgkq, Ffar2, Galr2, Gna14, Gpr142, Grid1, Hcrtr1, Lpar1, Mc1r, Mchr1, Npsr1, Plcb1, Plch2, Plek, Prkcg

Genes annotated directly: involved in, ISO (26):
Adgrg2, Avpr1b, Calca, Ccr3, Cx3cr1, Cxcr2, Drd2, Ffar1, Gna11, Gpr143, Gpr4, Gpr55, Gpr68, Gpr83, Kiss1r, Lrrc15, Mrgprx2, Nmu, Oprl1, Orai1, Pik3cg, Ptafr, Sele, Stim1, Vegfa,
Wnt5a

Genes annotated directly: acts upstream of or within, ISO (7):
- Abl2 (ABL proto-oncogene 2, non-receptor tyrosine kinase)
- Edn1 (endothelin 1)
- Fshr (follicle stimulating hormone receptor)
- Gnb1 (G protein subunit beta 1)
- Hcrtr2 (hypocretin receptor 2)
- Ntsr2 (neurotensin receptor 2)
- Rxfp3 (relaxin family peptide receptor 3)

Genes annotated directly: involved in, IEA (9):
Dgkk Dgkb Dgkd Dgka Dgke P2ry2 Dgkh Dgkz Dgki

Genes annotated directly: involved in, IBA; ISO (4):
- Nmur1 (neuromedin U receptor 1)
- Nmur2 (neuromedin U receptor 2)
- Adra1b (adrenoceptor alpha 1B)
- Cckbr (cholecystokinin B receptor)

Genes annotated directly: involved in, ISS; ISO (8):
Rasgrp4, Taar1, Adgrg1, Mrgprd, Mrgprx1, Plce1, Htr2c, Opn4

Further genes annotated to more specific terms (19):
- Actn2 (actinin alpha 2)
- Adra2a (adrenoceptor alpha 2A)
- Agtr1b (angiotensin II receptor, type 1b)
- Anxa7 (annexin A7)
- Chrm3 (cholinergic receptor, muscarinic 3)
- Drd1 (dopamine receptor D1)
- Drd4 (dopamine receptor D4)
- Htr1b (5-hydroxytryptamine receptor 1B)
- Htr2a (5-hydroxytryptamine receptor 2A)
- Htr2b (5-hydroxytryptamine receptor 2B)
- Mas1 (MAS1 proto-oncogene, G protein-coupled receptor)
- Nherf1 (NHERF family PDZ scaffold protein 1)
- Plcb4 (phospholipase C, beta 4)
- Prkcb (protein kinase C, beta)
- Tac1 (tachykinin, precursor 1)
- Tac3 (tachykinin precursor 3)
- Tacr1 (tachykinin receptor 1)
- Tacr2 (tachykinin receptor 2)
- Tacr3 (tachykinin receptor 3)

GO term: phospholipase C-activating G protein-coupled receptor signaling pathway
A G protein-coupled receptor signaling pathway in which the signal is transmitted via the activation of phospholipase C (PLC) and a subsequent increase in the intracellular concentration of inositol trisphosphate (IP3) and diacylglycerol (DAG). IP3 regulates the opening of calcium channels in intracellular calcium store, leading to the release of calcium into the cytosol. Calcium and DAG activate protein kinase C (PKC), which in turn activates downstream effectors.
Identifier: GO:0007200
Synonyms: G protein signaling, coupled to IP3 second messenger (phospholipase C activating); G protein signalling, coupled to IP3 second messenger (phospholipase C activating); G-protein coupled receptor signaling pathway coupled to IP3 second messenger; G-protein signaling, coupled to IP3 second messenger (phospholipase C activating); G-protein signalling, coupled to IP3 second messenger (phospholipase C activating); phospholipase C-activating G-protein coupled receptor signaling pathway
Parent terms: is a G protein-coupled receptor signaling pathway
Child terms with annotated genes: phospholipase C-activating G protein-coupled glutamate receptor signaling pathway (3); phospholipase C-activating G protein-coupled acetylcholine receptor signaling pathway (8); phospholipase C-activating serotonin receptor signaling pathway (6); phospholipase C-activating tachykinin receptor signaling pathway (6); phospholipase C-activating dopamine receptor signaling pathway (8); phospholipase C-activating adrenergic receptor signaling pathway (2); phospholipase C-activating angiotensin-activated signaling pathway (4); phospholipase C-activating endothelin receptor signaling pathway (1)
